Organism: Macaca mulatta
Source: Gene Ontology annotations
Aspect: molecular function
Evidence codes: IEA electronic annotation

Genes annotated directly: enables, IEA (4):
- INPP5B (inositol polyphosphate-5-phosphatase B)
- MINPP1 (multiple inositol-polyphosphate phosphatase 1)
- OCRL (OCRL inositol polyphosphate-5-phosphatase)
- PAPSS2 (3'-phosphoadenosine 5'-phosphosulfate synthase 2)

Further genes annotated to more specific terms (15):
A0A5F7ZPL9 BPNT1 IMPA1 IMPA2 INPP1 INPP5A INPP5D INPP5E INPP5F INPP5J INPP5K INPPL1 PTEN SYNJ1 SYNJ2

GO term: inositol phosphate phosphatase activity
Catalysis of the reaction: inositol phosphate(n) + H2O = inositol phosphate(n-1) + phosphate. This reaction is the removal of a phosphate group from an inositol phosphate.
Identifier: GO:0052745
Parent terms: is a phosphatase activity
Child terms with annotated genes: inositol bisphosphate phosphatase activity (3); inositol trisphosphate phosphatase activity (10); inositol tetrakisphosphate phosphatase activity (4); inositol pentakisphosphate phosphatase activity (1); inositol monophosphate phosphatase activity (4)
